# endopeptidase inhibitor activity

Organism: Macaca mulatta
Source: Gene Ontology annotations
Aspect: molecular function
Evidence codes: IBA biological aspect of ancestor; IEA electronic annotation

Binds to and stops, prevents or reduces the activity of an endopeptidase.

Genes annotated directly (3):
- AHSG (alpha 2-HS glycoprotein): enables, IBA
- SMR3A (submaxillary gland androgen regulated protein 3A): enables, IBA
- SMR3B (submaxillary gland androgen regulated protein 3B): enables, IBA

Genes annotated directly: enables, IEA (37):
- A2M (alpha-2-macroglobulin)
- AMBP (alpha-1-microglobulin/bikunin precursor)
- APLP2 (amyloid beta precursor like protein 2)
- APP (amyloid beta precursor protein)
- C3 (complement C3)
- C4B (complement C4B (Chido/Rodgers blood group))
- C5 (complement C5)
- COL28A1 (collagen type XXVIII alpha 1 chain)
- COL6A3 (collagen type VI alpha 3 chain)
- CPAMD8 (C3 and PZP like alpha-2-macroglobulin domain containing 8)
- CST3 (cystatin C)
- CSTA (cystatin A)
- CSTB (cystatin B)
- FURIN (furin, paired basic amino acid cleaving enzyme)
- LOC693357 (collagen alpha-4(VI) chain-like)
- LOC714514 (complement C3)
- LOC721200 (complement C4-A)
- LOC723314
- PAPLN (papilin, proteoglycan like sulfated glycoprotein)
- PCSK1N (proprotein convertase subtilisin/kexin type 1 inhibitor)
- PSMF1 (proteasome inhibitor subunit 1)
- SERPINE1 (serpin family E member 1)
- SERPINF2 (serpin family F member 2)
- SLPI (secretory leukocyte peptidase inhibitor)
- SPINLW1 (epididymal peptidase inhibitor)
- SPINT1 (serine peptidase inhibitor, Kunitz type 1)
- SPINT2 (serine peptidase inhibitor, Kunitz type 2)
- SPINT3 (serine peptidase inhibitor, Kunitz type 3)
- SPINT4 (serine peptidase inhibitor, Kunitz type 4)
- TFPI (tissue factor pathway inhibitor)
- TFPI2 (tissue factor pathway inhibitor 2)
- THBS1 (thrombospondin 1)
- UCHL5 (ubiquitin C-terminal hydrolase L5)
- USP14 (ubiquitin specific peptidase 14)
- WFDC8 (WAP four-disulfide core domain 8)
- WFIKKN1 (WAP, follistatin/kazal, immunoglobulin, kunitz and netrin domain containing 1)
- WFIKKN2 (WAP, follistatin/kazal, immunoglobulin, kunitz and netrin domain containing 2)

Genes annotated directly: enables, IBA; IEA (7):
LOC716834, RECK, LOC722305, CD109, LOC722294, A2ML1, OPRPN

Further genes annotated to more specific terms (138):
- A0A1D5QE29
- A0A1D5QEU7
- AGRN (agrin)
- AGT (angiotensinogen)
- ANXA2 (annexin A2)
- BIN1 (bridging integrator 1)
- BIRC6 (baculoviral IAP repeat containing 6)
- BIRC7 (baculoviral IAP repeat containing 7)
- BST2 (bone marrow stromal cell antigen 2)
- C6 (complement C6)
- CAPN2 (calpain 2)
- CAST (calpastatin)
- CFI (complement factor I)
- CFLAR (CASP8 and FADD like apoptosis regulator)
- CRB2 (crumbs cell polarity complex component 2)
- CRIM1 (cysteine rich transmembrane BMP regulator 1)
- CSN2 (casein beta)
- CST11 (cystatin 11)
- CST12 (cystatin 12)
- CST5 (cystatin D)
- CST6 (cystatin E/M)
- CST7 (cystatin F)
- CST8 (cystatin 8)
- CST9L (cystatin 9 like)
- CSTL1 (cystatin like 1)
- FETUB (fetuin B)
- FST (follistatin)
- FSTL1 (follistatin like 1)
- FSTL3 (follistatin like 3)
- FSTL4 (follistatin like 4)
- FSTL5 (follistatin like 5)
- GAPDH (glyceraldehyde-3-phosphate dehydrogenase)
- HRG (histidine rich glycoprotein)
- HTRA1 (HtrA serine peptidase 1)
- HTRA3 (HtrA serine peptidase 3)
- HTRA4 (HtrA serine peptidase 4)
- IGFBP7 (insulin like growth factor binding protein 7)
- IGFBPL1 (insulin like growth factor binding protein like 1)
- ITIH1 (inter-alpha-trypsin inhibitor heavy chain 1)
- ITIH2 (inter-alpha-trypsin inhibitor heavy chain 2)
- ITIH3 (inter-alpha-trypsin inhibitor heavy chain 3)
- ITIH4 (inter-alpha-trypsin inhibitor heavy chain 4)
- ITIH5 (inter-alpha-trypsin inhibitor heavy chain 5)
- ITIH6 (inter-alpha-trypsin inhibitor heavy chain family member 6)
- KAZALD1 (Kazal type serine peptidase inhibitor domain 1)
- KNG1 (kininogen 1)
- LOC106994543 (serpin B4)
- LOC106995530 (cystatin-SA)
- LOC701220 (alpha-1-antitrypsin-related protein)
- LOC701315 (serpin B3)
- LOC701920 (serpin peptidase inhibitor, clade B (ovalbumin), member 6-like)
- LOC702046 (serpin peptidase inhibitor, clade B (ovalbumin), member 6-like)
- LOC703642 (cystatin-S)
- LOC712306
- LOC713067 (cystatin-9-like)
- LOC713135 (putative cystatin-9-like protein CST9LP1)
- LTF (lactotransferrin)
- LXN (latexin)
- NAIP (NLR family apoptosis inhibitory protein)
- NLRP7 (NLR family pyrin domain containing 7)
- PI3 (peptidase inhibitor 3)
- PRNP (prion protein)
- PTTG1 (PTTG1 regulator of sister chromatid separation, securin)
- RARRES1 (retinoic acid receptor responder 1)
- SERPINA1 (serpin family A member 1)
- SERPINA10 (serpin family A member 10)
- SERPINA11 (serpin family A member 11)
- SERPINA12 (serpin family A member 12)
- SERPINA3 (serpin family A member 3)
- SERPINA4 (serpin family A member 4)
- SERPINA5 (serpin family A member 5)
- SERPINA6 (serpin family A member 6)
- SERPINA7 (serpin family A member 7)
- SERPINA9 (serpin family A member 9)
- SERPINB1 (serpin family B member 1)
- SERPINB10 (serpin family B member 10)
- SERPINB11 (serpin family B member 11)
- SERPINB12 (serpin family B member 12)
- SERPINB13 (serpin family B member 13)
- SERPINB2 (serpin family B member 2)
- SERPINB5 (serpin family B member 5)
- SERPINB6 (serpin family B member 6)
- SERPINB7 (serpin family B member 7)
- SERPINB8 (serpin family B member 8)
- SERPINB9 (serpin family B member 9)
- SERPINC1 (serpin family C member 1)
- SERPIND1 (serpin family D member 1)
- SERPINE2 (serpin family E member 2)
- SERPINE3 (serpin family E member 3)
- SERPINF1 (serpin family F member 1)
- SERPING1 (serpin family G member 1)
- SERPINH1 (serpin family H member 1)
- SERPINI1 (serpin family I member 1)
- SLCO1A2 (solute carrier organic anion transporter family member 1A2)
- SLCO1B1 (solute carrier organic anion transporter family member 1B1)
- SLCO1B3 (solute carrier organic anion transporter family member 1B3)
- SLCO1C1 (solute carrier organic anion transporter family member 1C1)
- SLCO2A1 (solute carrier organic anion transporter family member 2A1)
- SLCO2B1 (solute carrier organic anion transporter family member 2B1)
- SLCO3A1 (solute carrier organic anion transporter family member 3A1)
- SLCO4A1 (solute carrier organic anion transporter family member 4A1)
- SLCO4C1 (solute carrier organic anion transporter family member 4C1)
- SLCO5A1 (solute carrier organic anion transporter family member 5A1)
- SLCO6A1 (solute carrier organic anion transporter family member 6A1)
- SMOC1 (SPARC related modular calcium binding 1)
- SMOC2 (SPARC related modular calcium binding 2)
- SNCA (synuclein alpha)
- SORL1 (sortilin related receptor 1)
- SPARC (secreted protein acidic and cysteine rich)
- SPARCL1 (SPARC like 1)
- SPINK1 (serine peptidase inhibitor Kazal type 1)
- SPINK13 (serine peptidase inhibitor Kazal type 13)
- SPINK14 (serine peptidase inhibitor Kazal type 14 (putative))
- SPINK2 (serine peptidase inhibitor, Kazal type 2)
- SPINK4 (serine peptidase inhibitor Kazal type 4)
- SPINK5 (serine peptidase inhibitor Kazal type 5)
- SPINK6 (serine peptidase inhibitor Kazal type 6)
- SPINK7 (serine peptidase inhibitor Kazal type 7)
- SPINK8 (serine peptidase inhibitor Kazal type 8 (putative))
- SPINK9 (serine peptidase inhibitor Kazal type 9)
- SPOCK1 (SPARC (osteonectin), cwcv and kazal like domains proteoglycan 1)
- SPOCK2 (SPARC (osteonectin), cwcv and kazal like domains proteoglycan 2)
- SPOCK3 (SPARC (osteonectin), cwcv and kazal like domains proteoglycan 3)
- TIMP1 (TIMP metallopeptidase inhibitor 1)
- TIMP2 (TIMP metallopeptidase inhibitor 2)
- TIMP3 (TIMP metallopeptidase inhibitor 3)
- TIMP4 (TIMP metallopeptidase inhibitor 4)
- TMEFF1 (transmembrane protein with EGF like and two follistatin like domains 1)
- TMEFF2 (transmembrane protein with EGF like and two follistatin like domains 2)
- WFDC10A (WAP four-disulfide core domain 10A)
- WFDC10B (WAP four-disulfide core domain 10B)
- WFDC11 (WAP four-disulfide core domain 11)
- WFDC12 (WAP four-disulfide core domain 12)
- WFDC13 (WAP four-disulfide core domain 13)
- WFDC2 (WAP four-disulfide core domain 2)
- WFDC5 (WAP four-disulfide core domain 5)
- WFDC9 (WAP four-disulfide core domain 9)
- XIAP (X-linked inhibitor of apoptosis)

Identifier: GO:0004866
Parent terms: is a peptidase inhibitor activity; is a endopeptidase regulator activity
Child terms with annotated genes: serine-type endopeptidase inhibitor activity (120); cysteine-type endopeptidase inhibitor activity (33); metalloendopeptidase inhibitor activity (13); aspartic-type endopeptidase inhibitor activity (7)
